PD-169469
Homo sapiens, Probes & Drugs

Targets (6):
- MMP9 (matrix metallopeptidase 9): biochemical pActivity 5.82
- MMP1 (matrix metallopeptidase 1): biochemical pActivity 5.21
- MMP7 (matrix metallopeptidase 7): biochemical pActivity 4.96
- MMP13 (matrix metallopeptidase 13): biochemical pActivity 7.8
- MMP3 (matrix metallopeptidase 3): biochemical pActivity 7.68
- MMP2 (matrix metallopeptidase 2): biochemical pActivity 8.3
